developmental and epileptic encephalopathy 106
Drosophila melanogaster, Alliance of Genome Resources disease annotations

A developmental and epileptic encephalopathy characterized by onset of various types of frequent seizures within the first year of life and profound global developmental delay with limited ability to move and absent speech that has material basis in homozygous mutation in the UFSP2 gene on chromosome 4q35.

Identifier: DOID:0070392
Synonyms: DEE106; early infantile epileptic encephalopathy 106
Parent terms: is a autosomal recessive disease; is a developmental and epileptic encephalopathy
Evidence codes: IEA electronic annotation

Associated genes (1):
- Ufsp2 (UFM1 specific peptidase 2): implicated via orthology, IEA based on UFSP2 (Hsa)
